Organism: Candida parapsilosis CDC317
Source: Gene Ontology annotations
Aspect: molecular function
Evidence codes: IEA electronic annotation

Genes annotated directly (1):
- CKS1 (cyclin-dependent protein kinase regulatory subunit): enables, IEA

Further genes annotated to more specific terms (4):
- CLB2 (B-type cyclin)
- CPAR2_106810 (TFIIH complex kinase subunit)
- CPAR2_107170 (uncharacterized protein)
- TFB3 (TFIIH/NER complex subunit)

GO term: cyclin-dependent protein serine/threonine kinase regulator activity
Modulates the activity of a cyclin-dependent protein serine/threonine kinase, enzymes of the protein kinase family that are regulated through association with cyclins and other proteins.
Identifier: GO:0016538
Parent terms: is a cyclin-dependent protein kinase regulator activity
Child terms with annotated genes: cyclin-dependent protein serine/threonine kinase activator activity (5)
